Disease: spondylometaepiphyseal dysplasia, short limb-hand type
Species: Rattus norvegicus
Database: Rat Genome Database disease ontology annotations
Description: A spondyloepimetaphyseal dysplasia characterized by short stature, short limbs and hands, and typical radiological features which include platyspondyly, metaphyseal, and epiphyseal involvement, short tubular bones of the limbs, and abnormal calcification of cartilage that has material basis in homozygous or compound heterozygous mutation in the DDR2 gene on chromosome 1q23.3.
Identifier: DOID:0112196
Synonyms: SMED, Short Limb-Abnormal Calcification Type; SMED, short limb-hand type; SMED-SL; SMED-SL/AC; SMED type 2; SMED Type II
Parent terms: is a autosomal recessive disease; is a spondyloepimetaphyseal dysplasia; is a Dwarfism
Evidence codes: ISO sequence orthology

Genes annotated directly (1):
- Ddr2 (discoidin domain receptor tyrosine kinase 2): ISO from CTD; ISO from OMIM; ISO from ClinVar PMID:19110212
